# negative regulation of antigen processing and presentation of peptide or polysaccharide antigen via MHC class II

Organism: Mus musculus
Source: Gene Ontology annotations
Aspect: biological process
Evidence codes: ISO sequence orthology

Any process that stops, prevents, or reduces the frequency, rate, or extent of antigen processing and presentation of antigen (peptide or polysaccharide) via MHC class II.

Genes annotated directly (1):
- Thbs1 (thrombospondin 1): involved in, ISO

Further genes annotated to more specific terms (2):
H2-Oa, H2-Ob

Identifier: GO:0002581
Synonyms: down regulation of antigen processing and presentation of peptide or polysaccharide antigen via MHC class II; down-regulation of antigen processing and presentation of peptide or polysaccharide antigen via MHC class II; downregulation of antigen processing and presentation of peptide or polysaccharide antigen via MHC class II; negative regulation of peptide or polysaccharide antigen processing and presentation via MHC class II
Parent terms: is a negative regulation of antigen processing and presentation; is a regulation of antigen processing and presentation of peptide or polysaccharide antigen via MHC class II
Regulates: negatively regulates antigen processing and presentation of peptide or polysaccharide antigen via MHC class II
Child terms with annotated genes: negative regulation of antigen processing and presentation of peptide antigen via MHC class II (2)
